# muscle cell of abdominal 5 lateral longitudinal muscle 1

Organism: Drosophila melanogaster
Source: FlyBase phenotype annotations (phenotypic class, or the anatomical structure affected)

Any muscle cell (FBbt:00005074) that is part of some abdominal 5 lateral longitudinal muscle 1 (FBbt:00058653).

Genes whose perturbation gives this phenotype (7):
- if (inflated): if<B4> PMID:8026331
- Egfr (Epidermal growth factor receptor): Egfr<f1> PMID:9570772
- numb (numb): numb<1> PMID:9428422
- mys (myospheroid): mys<11> PMID:8026331
- rho (rhomboid): rho<5> PMID:2110920
- insc (inscuteable): insc<3> PMID:9347916
- vn (vein): vn<L6> (precursor) PMID:10349622

Identifier: FBbt:00000845
Synonyms: A5 LL1 cell
Parent terms: is a muscle cell of A1-7 lateral longitudinal muscle 1; is a abdominal 5 longitudinal muscle cell; part of abdominal 5 lateral longitudinal muscle 1
